choline:sodium symporter activity
Macaca mulatta, Gene Ontology annotations

Enables the transfer of a solute or solutes from one side of a membrane to the other according to the reaction: choline(out) + Na+(out) = choline(in) + Na+(in).

Identifier: GO:0005307
Synonyms: sodium/choline symporter activity
Parent terms: is a choline transmembrane transporter activity; is a solute:sodium symporter activity
Aspect: molecular function
Evidence codes: IBA biological aspect of ancestor; IEA electronic annotation

Genes annotated directly (1):
- SLC5A7 (solute carrier family 5 member 7): enables, IBA; IEA
